Organism: Homo sapiens
Source: Harmonizome dataset CCLE Cell Line Proteomics
Set type: cell line
Association: gene-cell line associations by differential expression of genes across cell lines
Measurement: protein expression by mass spectrometry

Genes (384):
GNAI2, PLCH1, DENND10, ODR4, CCDC88C, CMSS1, GNPDA1, MGST3, IGF2BP2, TBC1D2, LNPEP, DENND2B, MAN1A2, HRAS, TMEM120A, TOMM5, ARFGEF1, SUSD2, NAA15, DOCK8, INTS5, ABCF3, CEP162, RAB15, CSNK1D,
PRKACB, SPATS2L, DCPH1, ORC5, TMEM102, GLCE, SURF6, SDHAF2, CSNK1A1, ADCY6, MRPS5, CENPB, CTSH, SNRPE, PACC1, STAT5A, QSOX1, CENPV, CORO2A, KDSR, EXOC8, SMG5, KIF7, ATG4B, GATAD2A,
RPL26, ALG3, SLC38A2, ICOSLG, CISD2, CRNKL1, CSNK2A2, LRRC7, NUDT16, METTL17, SMG7, UTP14A, LRSAM1, NIN, SLC27A4, CTDP1, XAB2, MCFD2, ARMC10, GSN, STAT3, TFDP2, HSPBP1, ASAP1, ABCB8,
PNISR, ATP12A, CST3, TRADD, TUBB3, RAB21, MMP15, THOC5, CEP170, SMARCE1, SUCO, ILF3, POP5, GUSB, FASTKD1, ATP7A, YTHDF2, GPR108, ZC3H11A, ZBTB10, KAT7, TNPO1, MED30, PPRC1, VANGL1,
PDE4DIP, RPRD1B, DOCK9, EPS8L1, GNPTAB, HMGB2, RAB8A, SKA1, RNF139, ECH1, AVL9, PSMA7, APLF, MTFR1, DNAJB6, TSPAN1, ATP6V1H, WASF2, RBM25, PUS7L, HPCAL1, TXNIP, TMED2, TRIM65, SPRY4,
SOX10, AMPD2, ANXA6, PRUNE2, GRPEL2, NKTR, COX4I1, PRPSAP2, MANBAL, PPFIA2, DCAF8, SMU1, COG5, C8orf82, SPTBN4, MYH2, ELP3, SFPQ, CLIC6, LACTB2, LDLR, DSP, SFT2D3, PSEN2, COG7,
GCC2, CNOT10, SCRN1, DNAJC11, PLCB4, CLASP2, UTP4, M6PR, LRRC8D, INSL6, RCC1, AKAP8, RTL8A, NEMF, UTP3, ELAC2, MRPL20, CDK5RAP1, ALDH5A1, NEU1, TIAL1, MYO1E, CRYZ, GHITM, NFXL1,
LMNA, CP, ITGBL1, ARLN, SLC12A6, PFKFB3, TRIM38, MTHFD1, PDIA5, PFN1, KIRREL1, MED31, BRD1, NDC1, SGPP1, ANAPC5, RPL22, ELAVL1, TBK1, DNAJA2, ADAR, BCCIP, PIAS4, EIF3B, DNAJC8,
CLCN6, ATP13A2, SEC61B, TRRAP, NUDCD3, PRRC2C, ADNP2, ARHGAP17, ATL3, COPRS, TTN, RBMY1B, KRT82, SCN11A, VPS33A, OCRL, SEC23A, PDAP1, NKRF, TEAD2, MRPS27, PFKL, PI4KAP2, STX17, NUP160,
TRIT1, PARP1, TRMT10A, GNPAT, PGRMC1, PDLIM3, TPRG1L, CGGBP1, BZW1, SALL1, PTPN3, DGKZ, SLC20A1, ERBIN, FTO, PEBP1, NDUFA9, BCL2L15, HNRNPH1, SLC25A12, GOLGA2, MRPL44, EIF4H, WDR4, CYB5A,
RBSN, DCD, NADSYN1, ARFIP2, CCZ1, GPATCH4, KYAT3, LGALSL, VWA5A, DBT, TMEM192, DPYSL2, EIF5B, BAX, MMS19, EIF3H, PTPN23, MOB4, ZDHHC8, MTM1, EMP3, CMAS, MST1R, TSPAN13, MFF,
ANO1, SRPRB, YARS1, NUFIP2, HLA-C, CYTH2, SPTY2D1, PPFIBP2, LRRFIP1, SLC2A1, ERC1, API5, H1-5, RPS26, PTPRA, PNPLA4, SEC61A1, CFL1, VKORC1L1, ASCC2, LCORL, TBL1X, ZNF277, ATP6AP1, GALNT11,
MPZL2, SH3GLB2, SAMHD1, ATP5MF-PTCD1, DIAPH3, CFAP298, SARS1, EIF2B2, LRRC45, APOBEC3F, NSMCE1, TIMELESS, CYP20A1, TAMM41, ALDH16A1, HNRNPD, LAMC1, HEXIM2, NRM, TSPAN9, NNMT, MEGF9, ATP5PB, HEATR5B, GLG1,
COQ3, PRKAR1A, GEMIN4, AP2A2, FAS, FSTL1, PIGT, PEPD, ERCC4, ACAD9, PDRG1, TNIP1, SLC7A6, PSMB5, ULBP1, NGDN, PPA2, NHLRC2, TMCC3, C3orf38, LTN1, TMEM186, RRAGD, MYO9B, COXFA4L3,
SLC41A3, RENBP, DDX4, AKR1C1, HNRNPH3, CUEDC1, TROAP, TIMM29, PSME2, ERGIC1, PWWP2A, EXOSC7, AUP1, PSMG1, TLN2, PLCD1, CPPED1, ACY1, POLR1A, PSMA1, MCUB, ZBTB33, RPS6KA6, WDR44, SRSF4,
IFT122, MFAP1, TJP1, TRIM5, VPS33B, TOR1AIP1, SLC38A1, ZNF580, SERPINB5

Gene set: RCHACV_HAEMATOPOIETIC_AND_LYMPHOID_TISSUE
B-Lymphoblastic Leukemia/Lymphoma cell line (Cancer Cell Line Encyclopedia)
Link: https://depmap.org/portal/cell_line/RCHACV_HAEMATOPOIETIC_AND_LYMPHOID_TISSUE
